Compound: PD045505
Species: Homo sapiens
Database: Probes & Drugs

Targets (8):
- KDM4E (lysine demethylase 4E): biochemical pActivity 4.4
- HPGD (15-hydroxyprostaglandin dehydrogenase): biochemical pActivity 4.45
- NPC1 (NPC intracellular cholesterol transporter 1): biochemical pActivity 4.59
- GMNN (geminin DNA replication inhibitor): biochemical pActivity 4.45
- MTOR (mechanistic target of rapamycin kinase): cellular pActivity 5.86
- LMNA (lamin A/C): biochemical pActivity 4.5
- TDP1 (tyrosyl-DNA phosphodiesterase 1): biochemical pActivity 8.3
- PMP22 (peripheral myelin protein 22): biochemical pActivity 4.12
